microRNA set: NONHSAG041290
Species: Homo sapiens
Database: miEAA, NPInter mature

microRNAs (2):
- hsa-miR-489-3p
- hsa-miR-542-3p
